Joubert syndrome 24
Rattus norvegicus, Alliance of Genome Resources disease annotations

A Joubert syndrome characterized by delayed psychomotor development and molar tooth sign on brain MRI that has material basis in homozygous mutation in the TCTN2 gene on chromosome 12q24.

Identifier: DOID:0110993
Synonyms: JBTS24
Parent terms: is a Joubert syndrome
Evidence codes: IEA electronic annotation

Associated genes (1):
- Tctn2 (tectonic family member 2): implicated via orthology, IEA based on TCTN2 (Hsa)
